Organism: Homo sapiens
Source: Harmonizome dataset GO Molecular Function Annotations 2015
Set type: molecular function

Genes (8):
- SELP (selectin P)
- LYN (LYN proto-oncogene, Src family tyrosine kinase)
- LAMA1 (laminin subunit alpha 1)
- IL2 (interleukin 2)
- LAMC1 (laminin subunit gamma 1)
- SELL (selectin L)
- LAMB1 (laminin subunit beta 1)
- CLIP3 (CAP-Gly domain containing linker protein 3)

Set: glycosphingolipid binding
Interacting selectively and non-covalently with glycosphingolipid, a compound with residues of sphingoid and at least one monosaccharide. (Gene Ontology, GO_0043208)
Link: http://amigo.geneontology.org/amigo/term/GO:0043208
